Organism: Mus musculus
Source: Enrichr library ChEA 2022
Set type: target genes near binding peaks of a transcription factor in ChIP experiments
Resource: https://maayanlab.cloud/chea3/

Genes (1307):
Ube2e2, Siah2, Cerk, Col4a5, Ralgps2, Atp6v1b2, Wee1, Hspa12b, Pex19, Efnb3, Bbx, Adam11, Ptk7, Nr4a1, Ar, Islr, Igf2bp3, Enpep, St3gal5, Fyttd1, Sertad1, Rbpms2, Ilf3, Nid1, Mif4gd,
Kctd11, Fbn2, Hoxd4, Gtpbp6, Slc25a37, Dnaja1, Wbp4, Slc2a12, Six2, Itga5, Tmem132a, Ing2, Ccdc92, Satb1, Dnajb12, Vac14, Mettl9, Smyd3, Sync, Mettl6, Pgm2l1, Ece1, Chd4, Diras2, Pcgf2,
Msh6, Golph3, Csnk1g1, Arpc5, Porcn, Bcat1, Hhat, Sulf2, Sall1, Hoxa2, Tjap1, Fbxo6, Galnt11, Alcam, Siva1, Slc4a3, Tmc6, Atxn2, Larp6, Rusc1, Pepd, Mnt, Nherf2, Plekhg2, Thbs1,
Scamp1, Ppp1r1a, Rce1, Cxxc4, Usp25, Dusp6, Mmd, Arid5b, Dbp, Cacna2d1, Slc35e1, Khsrp, Rbpms, Fbxw7, Hsd11b2, Aff4, Camk2g, Enpp1, Wasl, Dmpk, Ddx6, Paxip1, Bcor, Sema4g, Fyn,
Rcbtb1, Cd151, Hibadh, Pcbp4, Hmga2, Vegfa, Rrad, Tmem126b, Bcl2l11, Rcc2, Gas1, Uchl3, Btg2, Pum2, Crtc2, St6galnac5, Irf3, Cnot4, Col27a1, Slc30a3, Rapgef3, Oxr1, Lck, Xpo1, Extl2,
Llgl1, Timeless, Actn1, Ralb, Rhbdf1, Tsc22d1, Scrt1, Tpd52l1, Trim33, Tfrc, Jag1, Top3b, S100a11, Mgat1, Slc27a1, Nab1, Dusp2, Lhx2, Tmem42, Anp32b, Ctdsp1, Pfn2, Bmp7, Scube3, Mapt,
Elk3, Pde3b, Usp14, Usp16, Ep400, Cyp1b1, Baz2b, Tlx3, Trim62, Notch1, Ddx5, Clock, Rcn1, Adamts4, Eda, Tex2, Agpat3, Tgfb3, Ppargc1b, Txndc5, Acp6, Bahd1, Ets2, Hipk2, Tnpo2,
Fxyd5, Oxct1, Klf15, Prkar1a, Pag1, Rest, Mink1, Dcun1d4, Arhgap18, Rhobtb3, Cd63, Eif2b4, Dusp23, Mxra8, Atp6v1f, Tnfrsf25, Heyl, Usp11, Socs2, Glul, Tpp1, Dek, Ccdc102a, Runx1, Fbxl19,
Adamts15, Dach1, Ube2h, Spsb4, Usp28, Tmem106b, Spin1, Edc3, Tbcc, Pim1, Ucp2, Pdzd4, Tax1bp3, Prkch, Zfr, Sbno2, Olfml2a, Lmbrd1, Ppp2r1a, Ust, Ints3, Fn3k, Foxg1, Ap2a2, Nfkb2,
Cnnm4, Neo1, Smpd1, Satb2, Fzd8, Mical1, Fhod1, Zdhhc20, Rev3l, Eml4, Zbtb7b, Dpysl5, Scx, Card10, Ap4s1, G6pc3, Bccip, B3gnt2, Lgals1, Cobll1, Tob1, Cx3cl1, Pcolce, Fgfr2, Vti1b,
Pigp, Nudt4, Magi1, Clstn1, Gng12, Glrx, Tmem53, Prkar2b, Pias4, Itpr3, Wdr26, Crk, Col1a2, Arl6ip6, Foxp4, Clec11a, Insm1, Rnd1, Clic1, Ghr, Hic1, Vamp2, Gabpb1, Pura, Rasa4,
Tesk1, Setd5, Jun, Myo1b, Ube2r2, Aldoa, Zfand5, Ptpn1, Phf23, Inhbb, Dnm1, Rbp1, Ctdspl2, Stau1, Klhl23, Gnb2, Zfp28, Atp11a, Egr1, Dyrk2, Slmap, Rybp, Kpnb1, Lasp1, Ube2c,
Pfkl, Cd302, Abcd2, Sypl2, Brd2, Des, Bbc3, Vgf, Wdfy1, Igf2, Fzd7, Tpm3, Bmp2k, Cdkn1c, Trappc4, Cnn3, Hivep1, Itpr1, Arid3b, Rcor1, Lpp, Prkce, Acss1, Patz1, Hoxa10,
Pea15a, Vma22, Pogz, Wdr46, Mllt10, Yap1, Sh3tc2, Rasa3, Prpf40b, Ubl3, Pdcd4, Ly6h, Fchsd2, Mycn, Tusc3, B4galt2, Erbb2, Ptpn12, Slc35b2, Jph4, Zyx, Xrn2, Cgnl1, Baiap2, Osbpl9,
Eed, Ahdc1, Aqp11, Tanc1, Megf9, Slc25a39, Xpr1, Ccnl1, Kcnc2, Plat, Chka, Nfic, Stag1, Pdlim4, Hectd2, Tbx15, Ccdc69, Phgdh, Kcnj5, Ctf1, Lcorl, Rnpc3, Chrd, Stk39, Pja1,
Calm1, Pim3, Sesn3, Ccnt2, Thumpd3, Ern1, Ctcf, Kif5c, Lzts2, Brwd1, Ppp1r9b, Gpr146, Gse1, Phf10, Ube2d3, Oaf, Rnf139, Zhx2, Ddx50, Cry2, Ormdl3, Pard6g, Tial1, Top1, Tpbg,
Rab11fip5, Tmsb4x, Slc2a1, Slc22a17, Ube2t, Arpc5l, Slain1, Ubr1, Nr2f2, Anxa5, Mpp3, Pfkp, Ptn, Ppm1e, Ets1, Ubtf, Fosl2, Sfxn3, Cldn12, Lrrn1, Hoxd11, Maged1, Slc4a4, Vps25, Spcs1,
Plekha2, Pik3r3, Bach2, B3gnt8, Phka1, Dynll1, Pbx2, Rnf135, Fgfr3, Bcam, Ppm1d, Slc9a2, Rorc, Uap1, Tnks, Cebpa, Lcmt1, Mtf2, Hdlbp, Nherf1, Ap1s3, Marveld1, Slc38a2, Rcsd1, Wdtc1,
Nfia, Osbpl6, Rad51c, Fgf16, Ggnbp2, Rpp25, Sorcs1, Cltc, Srebf2, Fign, Pcmt1, Hoxd9, Lnpep, Fjx1, Sstr3, Kcns2, Arf3, Irx3, Raver2, Rasal1, Hoxd3, Arf5, Lrrc42, Lin7b, Gjb5,
Spag8, Snapc2, Sgtb, Mrc2, Cxxc5, Dusp1, Smarca2, Rbm39, Icam5, Fst, Ikbke, Gsr, Ptov1, Syt12, Stac2, Pip5k1c, Pank1, Ascl1, Sod3, Pnmt, Ntn4, Slc32a1, Zcchc3, Ap2a1, Csdc2,
Tbc1d10a, Adamts18, Sema6d, Clcf1, Tgif2, Mov10, Pdpn, Prdx5, Zfand3, Rps20, Yeats4, Has2, Chic2, Igsf9, Rgma, Kcns3, Snx9, Trpm4, Robo2, Calm2, Igfbp6, Sh3bgrl3, Rsbn1, Scnn1g, Klhl26,
Prrx1, Gpd2, Etfb, Prkg2, Pgrmc1, Grb14, Dbndd2, Sphk1, Lrba, Sdcbp, Gdf10, Gria3, Lrrc8b, Usf2, Ptgs1, Ikzf2, Dido1, Frzb, Mllt3, Lamc1, Zfyve21, Mapk9, Bmp4, Skil, Rmnd5a,
Foxe3, Ypel4, Chek1, Nrf1, Stk24, Phldb1, C1qtnf7, Fip1l1, Rmi1, Lrrc8d, Crtc3, Npas2, Npr2, Vezf1, Stx16, Tmtc2, Thnsl2, Tcp11l1, Snap29, Ldlrap1, Pitpnc1, Sh3pxd2a, Hoxa4, Col5a1, Efna1,
Mbnl3, Tbc1d1, Mmp14, Galnt12, Serpinf2, Ppp1r9a, Wwc2, Sirt5, Rcor3, Mybpc2, Stac3, Tbl1xr1, Mertk, Lonrf3, Vamp4, Serinc2, Nxph3, Hoxa6, Loxl1, Pum1, Itpka, Alms1, Nfat5, Smad7, Atxn1,
Ppp1r3b, Cchcr1, Cul5, Epas1, Atoh8, Tcf23, Arid1a, Gfra1, Bnip3l, Sqstm1, Mrpl55, Scyl3, Cbfb, Slc31a2, Tle3, Zc3h7a, Ndfip1, Gabra4, Dnajb5, Zfp3, Abi2, Cys1, Fem1b, Vamp8, Tex264,
Kcna3, Klf9, Rims2, Dab1, Apeh, Ptprg, U2af2, Lrp1, Eya4, Pdcd6ip, Pitx2, Chd1, Fbxl14, Echdc3, Dock11, Mcam, Gabbr1, Mgat3, Slc8a2, Axl, Enah, Prpf4b, Galnt7, Vipr1, Kcnj8,
Usp1, Lrrc3, Pik3r1, Tmeff1, Nr2f6, Kpna1, Etv5, Stk10, Wwtr1, Mapre3, Rara, Fcho1, Sox11, Pitpna, Fbxo3, B3galnt2, Irs1, Kif23, Capn1, Rps10, Luc7l2, Slc30a1, Actr10, Sema3e, Smarcc1,
Dhrs3, Kpna4, Rmnd1, Sox2, Hells, Usp21, Vdr, Rasgrp2, Bri3, Pygo1, Pou2f1, Nedd4, Otx1, Mapk1, Casp2, Vps26b, Cdh11, Notch3, Irf2, Prcp, Matr3, Fgf20, Relb, Slc37a2, Shf,
Arhgef7, Nr0b1, Col12a1, Pter, Fads3, Per1, Trim3, Zbtb7a, Gldc, Tyro3, Ralgds, Sipa1, Mat2b, Kcnk3, Nfil3, Man2a1, Cdh22, Bnip1, Ppt2, Spry2, Cacna1h, Sema6a, Ncoa7, Ppp5c, Aebp1,
Slc29a2, Trps1, Hmg20b, Vdac1, Timm8b, Pdgfc, Gsto1, Poln, Foxl1, Cacna1a, Hpca, Abcc4, Ppfibp1, Fndc3b, Nkx6-1, Zfp36l1, Smad3, Sema3f, Rheb, Casp9, Prkaca, Cd72, Chml, Six5, Kctd15, Mafb,
Mapk12, Ntf3, Tgfbr3, Skap2, Gnai1, Rfc5, Hivep2, Erc2, Git1, Hoxb9, Ppp1r1b, Map4k4, Socs3, Dcbld2, Tubb2b, Prr15, Zmym2, Slc25a19, Klc2, Eif5a, Nvl, Actg1, Impdh1, Ccr10, Hadhb,
Fzd4, Plxnb1, Ovol1, Tmeff2, Zfp36l2, Sbsn, Wipi1, Kcnj2, Eif4ebp1, Lrrn3, Trpc4, Lman2l, Tcp11l2, Calcoco1, Nckap1, Spa17, Inpp5f, Slc29a1, Ppia, Bub1b, Atf3, Pold4, Cdh2, Klhl2, Dpy19l3,
Tbc1d16, Lbx2, Hsp90ab1, Ascl2, Tbx2, Gli3, Lrch1, Dlgap3, Gabra1, Igf1r, Nab2, Map3k12, Pdlim7, Cyp46a1, Arhgap10, Unc5c, Ywhaz, Syn2, Socs1, Slc25a5, Crtc1, Rabepk, Hip1r, Mgat4b, Ptpn5,
Cpd, Lrfn4, Padi2, Rasgrf1, Arid5a, Kctd14, Ap1g2, Ldlrad3, Tcerg1l, Pax2, Dhx29, Zfyve19, Pias3, Ankrd40, Slc45a3, Cdk5r1, Arl5a, Phc1, Tead3, Lmo4, Dr1, Grifin, Ngdn, Zbtb37, Tnfrsf1a,
Pou2f2, Unc13a, Appbp2, Lhx1, Tbx3, Tgfbi, Galnt2, Cryzl1, Asxl1, Hoxb4, Lef1, Gphn, Mos, Il17ra, Gtf2i, Brsk1, Shox2, Ttyh2, Rspo1, Kif21b, Farp2, Ctbp2, Rufy4, Dpf3, Ints6,
Sh3rf2, Ung, Ndrg1, Itpr2, St6galnac6, Vldlr, Fus, Cggbp1, Plxdc1, Gli1, Itgb1, Ywhae, Gabrb3, Prkci, Exoc6, Fgf18, Hdac2, Atp2b1, Hexim1, Tbl1x, Fzd10, Nfatc4, Nfib, Slit3, Dedd,
Ninj1, Fxyd6, Ncam1, Uck2, Mbnl1, Cdh24, Ripk3, Lgr6, Rbbp7, Celsr1, Ptpn9, Gprc5c, Hoxb6, Wnk1, Copz2, Nptn, Pygl, Tmem19, Cic, Smarca5, Mllt6, Rab38, Smpd3, Col13a1, L1cam,
Sertad4, Efna5, Smo, Wipf2, B4galnt3, Inppl1, Zbtb7c, Klf3, Fgf11, Frmd6, App, Tbl2, Dkk2, Rai14, Loxl3, Hmga1, Rai1, Wsb2, Lrp8, Fahd1, Tcf7l2, Siae, Prr14, Rbbp5, Pin1,
Zmat3, Parp1, Abcf2, Etf1, Tmem164, Tomm20, Pbx1, Syncrip, Osbpl5, Ubap2l, Fads1, Ddit3, Mef2d, Cmtm3, Adora1, Bcl10, Wnk4, Eps15, Psip1, Hs3st3b1, Irx2, Hfm1, Gtpbp3, Gpr176, Rad54l2,
Nptx1, Gad2, Mtss1, Gpr45, Ddr1, Dlat, Nin, Ing1, Nr2f1, Rnf138, Gkap1, Ncdn, Ube3a, Ssr3, Prkar1b, Palm, Paip2, Crabp2, Lrrc4, Tnfrsf12a, Pcm1, Gadd45g, Wnt11, Nsg1, Anp32a,
Atp11c, Klf16, Gpsm3, St8sia2, Cox5a, Zfp36, Cbx6, Pde10a, Rnf24, Pcdh7, Plekhh3, Shoc2, Tspan5, Klf6, Marcksl1, Mib1, Bin1, Boc, Usp9x, Dnajc7, Srpk1, Rbms3, Epb41l4a, Nans, Kctd9,
Gprc5a, Bnip3, Mageb3, Slco3a1, Six4, Dusp4, Plxdc2, Grin2a, Sgcb, Phka2, Zbtb1, Ptch1, Apbb1, Vps37d, Trim8, Sh3glb1, Plekhf1, Myo1c, Nes, Mapk3, Nbl1, Ppp2r2c, Arnt2, Ube2v1, Tle1,
Cnot6l, Sms, Bcat2, Lmna, Mrpl48, Emp1, Mst1r, Hspb8, Slc41a3, Dkk1, Tpm4, Cbx4, Sncaip, Ptbp1, Sp4, Rnf180, Ephb1, Rbm26, Trpv4, Tmem11, Phf12, Rtkn, Rps6ka3, Zc3h13, Rchy1,
Cdc14a, Phf13, Arhgef10, Sf3b3, Susd4, Midn, Vasp, St3gal6, Slc6a9, Jph1, Cbx3, Impa2, Pknox2, Fbxo32, Mrgpre, Tgfb1, Hk2, Ptger1, Tmem86a, Etv6, Slc12a4, Slc4a2, Coro1b, Kif1a, Smurf2,
Fblim1, Rhog, Prss12, Tomm34, Tro, Pim2, Brd4, Mxi1, Sos1, Wt1, Impdh2, Axin2, Adprh, Cacnb1, Fasn, Smad4, Ddx11, Ehbp1, Crct1, Antxr2, Gabarapl1, Dock4, Nanos1, Pomp, Rap2a,
Igfbp2, Ric8b, Lsp1, Pi4k2a, Rreb1, Mtdh, Ugp2, Hoxd10, Sox12, Csnk1a1, Nuak1, Kremen2, Tdrkh, Zfyve1, Ntn1, Atxn2l, Mars2, R3hdm1, Rasl10b, Lmx1b, Rab10, Crim1, Wwc1, Evpl, Sh3bp1,
Dhx35, Aftph, Mark4, Ss18l1, Uspl1, Galnt1, Arhgap8, Arhgef2, Pdia4, Svil, Gpc4, Tmem38a, Msi2, Ube2e1, Dnajc17, Gad1, Anapc5, Kiss1r, Hoxc9, Ppp2r5e, Trappc5, Nck2, Pou4f1, Trap1, Nherf4,
Itga3, Hpcal4, Lfng, Drc8, Elf1, Laptm5, Myo9b, Trim46, Twist1, Add3, Dync1li2, Dctn6, Metrnl, Rhpn2, Egr3, Dtnb, Ncor2, Nr1i2, Dnajc4, Gnb4, Rhoq, Syvn1, Foxd2, Utp18, Rab3a,
Tbc1d2b, Atp8b1, Bcar3, Zdhhc2, Dusp7, Plcb3, Faf1, Camta2, Nr4a2, Isyna1, Homer1, Srf, Tmem106c, Slc35f2, Ccnd2, Bmper, Kcna1, Klf10, Pgpep1, Parva, Celsr3, Ncoa2, Plxna2, Npdc1, Rnf150,
Ifngr2, Dll1, Crhr1, Zmiz1, Spred2, Ppic, Usp5, Sox4, Mpp2, Pan3, Gspt1, Pla2g12a, Yrdc, Csnk1g3, Jup, Ier2, Csnk2a1, Ldhb, Cacnb3, Grtp1, Dbi, Grm7, Wbp1, Ssx2ip, Cacng2,
Kif2a, Wdr1, Clmn, Cdkn1a, Optc, Igf2bp2, Pdgfb, Ifngr1, Mllt1, Smad6, Ttl, Tef, Senp8, Pdgfa, Daam2, Arvcf, B4galt6, Nt5c2, Col11a1, Rnd3, Adamts19, Elovl6, Map3k1, Pnkd, Aprt,
Klf13, Col18a1, Cnot6, Gab1, Ptgir, Rbm4b, Myo7b, Socs7, Rnf152, Setd7, Atf2, Xylt1, Igf2bp1, B3galt4, Ptpra, Eef2k, Src, Ppp3ca, Pten, Grina, Epn3, Pafah1b3, Wnt1, Mfn1, Igsf8,
Ppp2r5b, Gpd1, Cmtm8, Tspan4, Vasn, Aldh4a1

Set: WT1 20215353 ChIP-ChIP NEPHRON PROGENITOR Mouse
Study: PMID:20215353
